Organism: Homo sapiens
Source: Rat Genome Database disease ontology annotations
Evidence codes: EXP inferred from experiment; ISO sequence orthology

Genes annotated directly (3):
- CCS (copper chaperone for superoxide dismutase): EXP from CTD PMID:12514262
- SOD1 (superoxide dismutase 1): EXP from CTD PMID:12514262; ISO PMID:15337829
- CP (ceruloplasmin): EXP from CTD PMID:12514262

Further genes annotated to more specific terms (211):
ABCB11, ABCD4, AGT, AGXT, AHCY, AIRE, ALB, ALPL, AMN, APOA1, APOB, APOE, APOL1, APP, ARX, ATP1A1, ATP1A2, ATP6V0A4, ATP7A, AVP, BAAT, BCHE, BCO1, BGLAP, BMP4,
BTD, BTG1, C1QA, CA14, CA2, CALR, CASP1, CASR, CAT, CBLIF, CBS, CCL2, CCN6, CD40, CD40LG, CDK13, CFL1, CLCN5, CLDN16, CLDN19, CNNM2, COL17A1, COX4I1, CRP, CRYBA1,
CST3, CTH, CTNS, CUBN, CXCL1, CXCL5, CYP19A1, CYP1A1, CYP1A2, CYP24A1, CYP26A1, CYP27B1, CYP2C18, CYP2C19, CYP2R1, CYP3A4, DES, DGAT1, DHCR7, DHFR, DMP1, DNMT1, DNMT3L, DSTYK, DYRK1A,
ECE1, ECHS1, EDNRA, EGF, ENPP1, ERCC6, F10, F12, F2, F7, F8, FAH, FAM20C, FBN1, FGF23, FN1, FOS, FUT2, FXYD2, G6PD, GATM, GC, GFAP, GLDC, GNB2,
GNMT, GPX1, GPX3, GRIA1, GRIN2A, GRIN2B, GSR, GULOP, HAMP, HCFC1, HFE, HLCS, HMGCR, HP, ICAM1, IGF1, IL1B, IL6, INSIG2, INSR, IREB2, ITGA2, KAT5, KRAS, KRTAP10-1,
LDLR, LIPC, LMBRD1, LOC126860871, LRAT, LRBA, LRP2, MB, MBD2, MEPE, MMACHC, MMADHC, MMP9, MPO, MT-CYB, MTHFR, MTR, MTRR, MYBPC3, NADSYN1, NGF, NPHS1, NPPB, NR4A2, NSF,
OCRL, PARP1, PER3, PHEX, PKHD1, PLA2G6, POLG, POMC, PON1, PRDX1, PTEN, PTGS2, PTH, PTH1R, PTPN11, PYCARD, QPRT, RBP4, RETN, RNU6ATAC, RRAGD, SERPINA1, SLC11A2, SLC19A2, SLC30A2,
SLC30A3, SLC34A1, SLC34A3, SLC39A13, SLC39A4, SLC46A1, SLC4A1, SLC52A1, SLFN14, SNRNP200, SOD2, SOX5, SRD5A3, SREBF2, SULT2A1, TARS2, TBCE, TCN2, TENM4, TF, TFRC, TGM1, THAP11, TIMP1, TKT,
TLN1, TMPRSS6, TNF, TRPM6, TRPM7, TSEN54, TTPA, UNC93B1, VCAM1, VDR, WDR72

Disease: nutritional deficiency disease
A nutrition disease that is characterized by deficiency of a nutritional element, such as a vitamin, mineral, carbohydrate, protein, fat, or general energy content.
Identifier: DOID:5113
Synonyms: deficiency disease; deficiency diseases
Parent terms: is a Malnutrition
Child terms with annotated genes: Keshan disease (3); biotin deficiency (1); primary hypomagnesemia (13); iron deficiency anemia (40); protein-energy malnutrition (5); riboflavin deficiency (1); Zinc Deficiency (7); Avitaminosis (153); Protein Deficiency (10); Potassium Deficiency (2)
